# Galactosemias

Organism: Homo sapiens
Source: DisGeNET, all sources
Class: Disease or Syndrome

Score 0.3 or more (3):
- GALT (galactose-1-phosphate uridylyltransferase)
- GALE (UDP-galactose-4-epimerase)
- GALK1 (galactokinase 1)

Score 0.1 to 0.3 (3):
- AKR1B1 (aldo-keto reductase family 1 member B)
- CRYAA (crystallin alpha A)
- DDIT3 (DNA damage inducible transcript 3)

Score below 0.1, mostly text-mined (23):
- LGALS1 (galectin 1)
- GAL (galanin and GMAP prepropeptide)
- SLC2A2 (solute carrier family 2 member 2)
- PAH (phenylalanine hydroxylase)
- GALM (galactose mutarotase)
- CASP3 (caspase 3)
- CYP51A1 (cytochrome P450 family 51 subfamily A member 1)
- DMD (dystrophin)
- G6PD (glucose-6-phosphate dehydrogenase)
- IGF1 (insulin like growth factor 1)
- IL11 (interleukin 11)
- LGALS7 (galectin 7)
- LHCGR (luteinizing hormone/choriogonadotropin receptor)
- MAP1B (microtubule associated protein 1B)
- MGAT1 (alpha-1,3-mannosyl-glycoprotein 2-beta-N-acetylglucosaminyltransferase)
- OTC (ornithine transcarbamylase)
- BRD2 (bromodomain containing 2)
- UGP2 (UDP-glucose pyrophosphorylase 2)
- UGT8 (UDP glycosyltransferase 8)
- BEST1 (bestrophin 1)
- ALG9 (ALG9 alpha-1,2-mannosyltransferase)
- LGALS7B (galectin 7B)
- RN7SL263P (RNA, 7SL, cytoplasmic 263, pseudogene)

UMLS: C0016952
